Relations of Homo sapiens MMP25 in MSigDB transcription factor motif sets, through Pathway Commons

MMP25 has its expression controlled by STAT1; STAT2.